response to arsenic-containing substance (GO:0046685)
Rattus norvegicus, miEAA, GO Annotations indirect mature

microRNAs (11):
rno-miR-144-3p, rno-miR-216a-5p, rno-miR-1-3p, rno-miR-21-5p, rno-miR-212-3p, rno-miR-26b-5p, rno-miR-351-5p, rno-miR-21-3p, rno-miR-132-3p, rno-miR-26a-5p, rno-miR-210-3p
